Organism: Homo sapiens
Source: Harmonizome dataset GO Cellular Component Annotations 2023
Set type: cellular component
Association: gene-cellular component associations from curated gene annotations
Measurement: association by literature curation

Genes (43):
DHX29, EIF2S1, FAU, MRPS12, MRPS6, RACK1, RPS10, RPS10P5, RPS11, RPS13, RPS14, RPS15, RPS15A, RPS16, RPS17, RPS18, RPS19, RPS2, RPS20, RPS21, RPS23, RPS24, RPS25, RPS26, RPS26P11,
RPS27, RPS27A, RPS27AP5, RPS27L, RPS28, RPS29, RPS3, RPS3A, RPS4X, RPS4Y1, RPS4Y2, RPS5, RPS6, RPS7, RPS8, RPS9, RPSA, UBA52

Gene list: small ribosomal subunit
The smaller of the two subunits of a ribosome. (Gene Ontology, GO_0015935)
Link: http://amigo.geneontology.org/amigo/term/GO:0015935
